adenine binding
Rattus norvegicus, Gene Ontology annotations

Binding to adenine, a purine base.

Identifier: GO:0002055
Synonyms: 6-aminopurine binding
Parent terms: is a purine nucleobase binding
Aspect: molecular function
Evidence codes: IBA biological aspect of ancestor; ISO sequence orthology

Genes annotated directly (1):
- Aprt (adenine phosphoribosyl transferase): enables, IBA; ISO
